Organism: Danio rerio
Source: Gene Ontology annotations
Aspect: biological process
Evidence codes: IBA biological aspect of ancestor; IEA electronic annotation; ISS sequence or structural similarity

Genes annotated directly (3):
- slc6a14 (solute carrier family 6 member 14): involved in, IEA
- slc6a17 (solute carrier family 6 member 17): involved in, IBA
- slc38a2 (solute carrier family 38 member 2): involved in, ISS

Further genes annotated to more specific terms (4):
- slc7a10b (solute carrier family 7 member 10b)
- si:dkey-202g17.3 (si:dkey-202g17.3)
- slc3a2a (solute carrier family 3 member 2a)
- slc7a10a (solute carrier family 7 member 10a)

GO term: alanine transport
The directed movement of alanine, 2-aminopropanoic acid, into, out of or within a cell, or between cells, by means of some agent such as a transporter or pore.
Identifier: GO:0032328
Parent terms: is a neutral amino acid transport; is a carboxylic acid transport; is a nitrogen compound transport
Child terms with annotated genes: L-alanine transport (2); D-alanine transmembrane transport (2)
